Set: trans-Golgi network membrane (GO:0032588)
Species: Danio rerio
Database: FishEnrichr library GO Cellular Component 2018
Set type: genes annotated to a Gene Ontology cellular component

Genes (12):
arfip1, arfip2a, arfip2b, pick1, rab31, scamp1, scamp2, scamp2l, scamp3, scamp4, scamp5a, scamp5b
